Organism: Mus musculus (genes given as human orthologs)
Source: Harmonizome dataset MPO Gene-Phenotype Associations
Set type: phenotype
Association: gene-phenotype associations from phenotyping studies of knockout mice
Measurement: association by various assays depending on phenotype

Genes (18):
- GLG1 (golgi glycoprotein 1)
- OTX1 (orthodenticle homeobox 1)
- CDKN1C (cyclin dependent kinase inhibitor 1C)
- HOXA5 (homeobox A5)
- FOXF2 (forkhead box F2)
- SIM2 (SIM bHLH transcription factor 2)
- HOXA2 (homeobox A2)
- FOXD1 (forkhead box D1)
- GAD1 (glutamate decarboxylase 1)
- DLX5 (distal-less homeobox 5)
- KIT (KIT proto-oncogene, receptor tyrosine kinase)
- CELSR3 (cadherin EGF LAG seven-pass G-type receptor 3)
- NPR2 (natriuretic peptide receptor 2)
- DLG1 (discs large MAGUK scaffold protein 1)
- DLX2 (distal-less homeobox 2)
- SOX9 (SRY-box transcription factor 9)
- BNC2 (basonuclin zinc finger protein 2)
- ZEB1 (zinc finger E-box binding homeobox 1)

Gene set: meteorism
condition in which excess gas accumulates in the gastrointestinal tract or peritoneal cavity, often resulting in abdominal distention, excess flatulence and/or belching (Mammalian Phenotype Ontology, MP_0009247)
Link: http://www.informatics.jax.org/searches/Phat.cgi?id=MP:0009247
